Set: Retinal Ischemia
Species: Homo sapiens
Database: Harmonizome dataset DisGeNET Gene-Disease Associations
Link: https://www.disgenet.org/browser/0/1/0/C0162291
Set type: disease
Association: gene-disease associations curated from genetic association studies
Measurement: genetic association by data aggregation from genome-wide association and other genetic association studies

Genes (7):
THY1, HMOX1, PTGER4, HIF1A, MMP9, VEGFA, NGB
